microRNA set: RP11-348J24.2
Species: Homo sapiens
Database: miEAA, NPInter mature

microRNAs (36):
- hsa-miR-302b-3p
- hsa-miR-5590-3p
- hsa-miR-106a-3p
- hsa-miR-301a-3p
- hsa-miR-374c-5p
- hsa-miR-520e-3p
- hsa-miR-3666
- hsa-miR-374a-3p
- hsa-miR-4500
- hsa-miR-369-3p
- hsa-miR-302e
- hsa-miR-130b-3p
- hsa-miR-142-3p
- hsa-miR-520b-3p
- hsa-miR-454-3p
- hsa-miR-302a-3p
- hsa-miR-526b-3p
- hsa-miR-520d-5p
- hsa-miR-372-3p
- hsa-miR-130a-3p
- hsa-miR-520c-3p
- hsa-miR-93-3p
- hsa-miR-106b-3p
- hsa-miR-19b-1-5p
- hsa-miR-302d-3p
- hsa-miR-655-3p
- hsa-miR-340-5p
- hsa-miR-4458
- hsa-miR-301b-3p
- hsa-miR-520a-5p
- hsa-miR-4295
- hsa-miR-4735-5p
- hsa-miR-519d-3p
- hsa-miR-374b-3p
- hsa-miR-373-3p
- hsa-miR-20b-3p
